Organism: Homo sapiens
Source: Enrichr library Cancer Cell Line Encyclopedia
Set type: genes highly expressed in a cancer cell line relative to other lines
Resource: https://portals.broadinstitute.org/ccle/home

Genes (69):
MMP24, NPPB, GFRA1, KISS1, TRIM55, HLF, PSG1, XIRP2, ROBO4, NGF, MOSPD1, MIR210HG, NSAP11, ILDR2, CCDC190, LOC149773, FGF1, CNN1, NRK, NEXN-AS1, SLC18A3, ROS1, FPR1, NXT2, IL1RAPL1,
RTL3, CA9, CUL4B, LOC100507311, KRTAP2-2, NLRP10, ARSI, NREP, LOC100272228, ALKAL2, PSG4, GDNF, TDRD9, WFDC3, CDK15, ZNF560, FRMPD4, PLPP4, CHRDL1, LOC440028, LOC100506377, TRIM58, C5orf46, PSG2, LINC02915,
KRTAP4-8, PSG3, VGLL2, KLHL4, DDO, PDE1C, LINC01711, HCN4, ODAPH, PSG9, LRRC7, LINC00189, LOC100505727, COX7B2, CFAP58, LOC100506267, TMEM132D, GRIN2A, PDE10A

Gene list: SNU423 LIVER
